# positive regulation of receptor signaling pathway via JAK-STAT

Organism: Sus scrofa
Source: Gene Ontology annotations
Aspect: biological process
Evidence codes: IBA biological aspect of ancestor; IEA electronic annotation; IMP mutant phenotype; ISS sequence or structural similarity

Any process that activates or increases the frequency, rate or extent of the JAK-STAT signaling pathway activity.

Genes annotated directly (5):
- IL10 (interleukin 10): involved in, IBA; IEA
- IL26 (interleukin 26): involved in, IBA; IEA
- IL4 (interleukin 4): involved in, IMP (has output STAT6; has output JAK3) PMID:24280217
- LEP (leptin): involved in, ISS; IEA
- PRL (prolactin): involved in, IBA; IEA

Genes annotated directly: involved in, IEA (14):
- IL5 (interleukin 5)
- ERBB4 (erb-b2 receptor tyrosine kinase 4)
- WDR48 (WD repeat domain 48)
- CYP1B1 (cytochrome P450 family 1 subfamily B member 1)
- HES1 (hes family bHLH transcription factor 1)
- NOTCH1 (notch receptor 1)
- EP300 (E1A binding protein p300)
- IL29 (interleukin 29 (interferon, lambda 1))
- IL10RB (interleukin 10 receptor subunit beta)
- IL10RA (interleukin 10 receptor subunit alpha)
- CAMK2A (calcium/calmodulin dependent protein kinase II alpha)
- HES5 (hes family bHLH transcription factor 5)
- USP1 (ubiquitin specific peptidase 1)
- IL6 (interleukin 6)

Genes annotated directly: involved in, IBA (6):
LOC100620339, IL7R, A0A8W4FK06, GH1, KIT, GHR

Further genes annotated to more specific terms (1):
- JAK2 (Janus kinase 2)

Identifier: GO:0046427
Synonyms: up regulation of JAK-STAT cascade; up-regulation of JAK-STAT cascade; upregulation of JAK-STAT cascade
Parent terms: is a regulation of receptor signaling pathway via JAK-STAT; is a positive regulation of receptor signaling pathway via STAT
Regulates: positively regulates cell surface receptor signaling pathway via JAK-STAT
Child terms with annotated genes: activation of Janus kinase activity (1)
